positive regulation of cardiac muscle fiber development (GO:0055020)
Mus musculus, miEAA, GO Annotations indirect mature

microRNAs (3):
mmu-miR-17-5p mmu-miR-20a-5p mmu-miR-106b-5p
